Organism: Homo sapiens
Source: Probes & Drugs

Targets (6):
- ALDH1A1 (aldehyde dehydrogenase 1 family member A1): biochemical pActivity 4.85
- CYP3A4 (cytochrome P450 family 3 subfamily A member 4): biochemical pActivity 4.4
- KMT2A (lysine methyltransferase 2A): biochemical pActivity 4.85
- MAPK1 (mitogen-activated protein kinase 1): biochemical pActivity 5.3
- MAPT (microtubule associated protein tau): biochemical pActivity 4.4
- MEN1 (menin 1): biochemical pActivity 4.85

Compound: AVOCADYNE ACETATE
